UC-K12-12 iModulon
Escherichia coli K-12 MG1655, iModulonDB, dataset modulome

Function: Unknown
Category: Unknown
Method: independent component analysis of an RNA expression compendium
Expression variance explained: 0.56%

Member genes:
- pdeI (b0833): putative c-di-GMP phosphodiesterase PdeI [Signal transduction mechanisms]
- dgcI (b0834): putative diguanylate cyclase DgcI [Signal transduction mechanisms]
- ynaK (b1365): ParB-like nuclease domain-containing protein YnaK
- hprS (b1968): sensory histidine kinase HprS [Signal transduction mechanisms]
- yfdH (b2351): CPS-53 (KpLE1) prophage; bactoprenol glucosyl transferase [Cell wall/membrane/envelope biogenesis]
- yfdI (b2352): CPS-53 (KpLE1) prophage; serotype specific glucosyl transferase
- evgS (b2370): sensory histidine kinase EvgS [Signal transduction mechanisms]
- yfgG (b2504): protein YfgG [Function unknown]
- yfjW (b2642): CP4-57 prophage; uncharacterized protein YfjW
- htrL (b3618): protein HtrL [Function unknown]
- waaL (b3622): O-antigen ligase [Cell wall/membrane/envelope biogenesis]
- yjgL (b4253): protein YjgL
- mcrC (b4345): 5-methylcytosine-specific restriction enzyme subunit McrC [Defense mechanisms]
- mcrB (b4346): 5-methylcytosine-specific restriction enzyme subunit McrB [Replication, recombination and repair]
